Disease: immunodeficiency 29
Species: Xenopus tropicalis
Database: Alliance of Genome Resources disease annotations
Description: A primary immunodeficiency disease characterized by undetectable IL12B secretion by leukocytes and increased susceptibility to intracellular bacterial infections that has material basis in homozygous or compound heterozygous mutation in the IL12B gene on chromosome 5q33.3.
Identifier: DOID:0111950
Synonyms: IL12B deficiency; IMD29; immunodeficiency 29, mycobacteriosis; Mendelian susceptibility to mycobacterial diseases due to complete IL12B deficiency; Mendelian susceptibility to mycobacterial diseases due to complete interleukin 12B deficiency; MSMD due to complete IL12B deficiency
Parent terms: is a autosomal recessive disease; is a primary immunodeficiency disease
Evidence codes: IEA electronic annotation

Associated genes (1):
- il12b (interleukin 12B): implicated via orthology, IEA based on IL12B (Hsa)
